Motor Cortex-class-Glutamatergic Neuron
Homo sapiens, Enrichr library Azimuth 2023

Set type: marker genes of a cell type
Resource: https://azimuth.hubmapconsortium.org/

Genes (9):
- CELF2 (CUGBP Elav-like family member 2)
- CHN1 (chimerin 1)
- KALRN (kalirin RhoGEF kinase)
- KHDRBS3 (KH RNA binding domain containing, signal transduction associated 3)
- LDB2 (LIM domain binding 2)
- NELL2 (neural EGFL like 2)
- PHACTR1 (phosphatase and actin regulator 1)
- RALYL (RALY RNA binding protein like)
- SATB2 (SATB homeobox 2)
